A1-7 lateral oblique muscle 1
Drosophila melanogaster, Alliance of Genome Resources curated wild-type expression

The only lateral oblique muscle in each of embryonic/larval abdominal segments 1-7.

Identifier: FBbt:00058442
Synonyms: A1-7 LO1; A1-7 peo1; A1-7 pleural external oblique 1
Parent terms: is a lateral oblique muscle 1; is a A1-7 oblique muscle; is a SN innervated muscle of A1-7
Child terms with annotated genes: muscle cell of A1-7 lateral oblique muscle 1 (5); abdominal 1 lateral oblique muscle 1 (1); abdominal 7 lateral oblique muscle 1 (1)

Genes expressed here (1):
- dpr10 (defective proboscis extension response 10): (embryonic stage 14, in situ reporter) PMID:30714906; (embryonic stage 16, in situ reporter) PMID:30714906; 2 more

Further genes annotated to more specific terms (5):
- side-IV (sidestep IV)
- Con (Connectin)
- org-1 (optomotor-blind-related-gene-1)
- bon (bonus)
- gsb-n (gooseberry-neuro)
